Gene list: Septo-Optic Dysplasia
Species: Homo sapiens
Database: Enrichr library GeDiPNet 2023
Set type: genes associated with a disease
Resource: http://gedipnet.bicnirrh.res.in/

Genes (19):
- RSPO2 (R-spondin 2)
- PROP1 (PROP paired-like homeobox 1)
- POU1F1 (POU class 1 homeobox 1)
- LHX3 (LIM homeobox 3)
- CDON (cell adhesion associated, oncogene regulated)
- ARNT2 (aryl hydrocarbon receptor nuclear translocator 2)
- HESX1 (HESX homeobox 1)
- OTX2 (orthodenticle homeobox 2)
- WNT3 (Wnt family member 3)
- WDR11 (WD repeat domain 11)
- ROBO1 (roundabout guidance receptor 1)
- FGFR1 (fibroblast growth factor receptor 1)
- SOX3 (SRY-box transcription factor 3)
- PROKR2 (prokineticin receptor 2)
- GLI2 (GLI family zinc finger 2)
- GPR161 (G protein-coupled receptor 161)
- LHX4 (LIM homeobox 4)
- SOX2 (SRY-box transcription factor 2)
- RALGAPB (Ral GTPase activating protein non-catalytic subunit beta)
